GO term: adenylate cyclase regulator activity
Species: Candida tropicalis MYA-3404
Database: Gene Ontology annotations
Description: Binds to and modulates the activity of adenylate cyclase.
Identifier: GO:0010854
Parent terms: is a cyclase regulator activity
Aspect: molecular function
Evidence codes: IEA electronic annotation

Genes annotated directly (1):
- SRV2 (adenylate cyclase-binding protein): enables, IEA
